MP_ABNORMAL_BROWN_ADIPOSE_TISSUE_AMOUNT
Mus musculus, MSigDB 2026.2.Mm, Mammalian Phenotype Ontology

anomaly in the amount of the thermogenic form of adipose tissue that is composed of brown adipocytes

Exact source: MP:0001778

Members (78):
- Ucp1 (uncoupling protein 1 (mitochondrial, proton carrier))
- C3 (complement component 3)
- Mark2 (MAP/microtubule affinity regulating kinase 2)
- Pou3f2 (POU domain, class 3, transcription factor 2)
- Ccdc198 (coiled-coil domain containing 198)
- Lipa (lipase A, lysosomal acid type)
- Lepr (leptin receptor)
- Fgf21 (fibroblast growth factor 21)
- Hrh1 (histamine receptor H1)
- Kl (klotho)
- Arv1 (ARV1 homolog, fatty acid homeostasis modulator)
- Stag1 (STAG1 cohesin complex component)
- Pparg (peroxisome proliferator activated receptor gamma)
- Gpr45 (G protein-coupled receptor 45)
- Adipor1 (adiponectin receptor 1)
- Cnot6l (CCR4-NOT transcription complex, subunit 6-like)
- G0s2 (G0/G1 switch gene 2)
- Hdc (histidine decarboxylase)
- Foxc2 (forkhead box C2)
- Brs3 (bombesin-like receptor 3)
- Gcgr (glucagon receptor)
- Pnn (pinin)
- Bbs1 (Bardet-Biedl syndrome 1)
- Nipbl (NIPBL cohesin loading factor)
- Cd36 (CD36 molecule)
- Cdkn1b (cyclin dependent kinase inhibitor 1B)
- Cacna1s (calcium channel, voltage-dependent, L type, alpha 1S subunit)
- Lnpep (leucyl/cystinyl aminopeptidase)
- Pds5a (PDS5 cohesin associated factor A)
- Acot11 (acyl-CoA thioesterase 11)
- Sik3 (SIK family kinase 3)
- Kdm3a (lysine (K)-specific demethylase 3A)
- Lep (leptin)
- Eprs1 (glutamyl-prolyl-tRNA synthetase 1)
- Sra1 (steroid receptor RNA activator 1)
- Amer1 (APC membrane recruitment 1)
- Cbl (Cbl proto-oncogene)
- Ptpn11 (protein tyrosine phosphatase, non-receptor type 11)
- Ncoa3 (nuclear receptor coactivator 3)
- Nos3 (nitric oxide synthase 3, endothelial cell)
- Grm1 (glutamate receptor, metabotropic 1)
- Bscl2 (BSCL2 lipid droplet biogenesis associated, seipin)
- Ankrd26 (ankyrin repeat domain 26)
- Pds5b (PDS5 cohesin associated factor B)
- Opa3 (optic atrophy 3)
- Prkg1 (protein kinase, cGMP-dependent, type I)
- Taf7l (TATA-box binding protein associated factor 7 like)
- Gpr68 (G protein-coupled receptor 68)
- Clstn3 (calsyntenin 3)
- Camkk2 (calcium/calmodulin-dependent protein kinase kinase 2, beta)
- a (nonagouti)
- Adam12 (ADAM metallopeptidase domain 12)
- Sim1 (single-minded family bHLH transcription factor 1)
- Mrap2 (melanocortin 2 receptor accessory protein 2)
- Agpat2 (1-acylglycerol-3-phosphate O-acyltransferase 2)
- Cebpb (CCAAT/enhancer binding protein beta)
- Cdkn1c (cyclin dependent kinase inhibitor 1C)
- Lipe (lipase E, hormone sensitive type)
- Cdkn1a (cyclin dependent kinase inhibitor 1A)
- Cebpa (CCAAT/enhancer binding protein alpha)
- Zdhhc13 (zinc finger, DHHC domain containing 13)
- Prlh (prolactin releasing hormone)
- Plin1 (perilipin 1)
- Fabp3 (fatty acid binding protein 3, muscle and heart)
- Mark3 (MAP/microtubule affinity regulating kinase 3)
- Mlxipl (MLX interacting protein-like)
- Acta1 (actin alpha 1, skeletal muscle)
- Gnas (GNAS complex locus)
- Ryr1 (ryanodine receptor 1, skeletal muscle)
- Lcn2 (lipocalin 2)
- Cav1 (caveolin 1, caveolae protein)
- Gh (growth hormone)
- Npy6r (neuropeptide Y receptor Y6)
- Arid5b (AT-rich interaction domain 5B)
- Adgra1 (adhesion G protein-coupled receptor A1)
- Myog (myogenin)
- Gpat3 (glycerol-3-phosphate acyltransferase 3)
- Pnpla2 (patatin-like phospholipase domain containing 2)
